Organism: Homo sapiens
Source: Enrichr library PhenGenI Association 2021
Set type: genes mapped to variants associated with a trait
Resource: https://www.ncbi.nlm.nih.gov/gap/phegeni

Genes (9):
ADAMTS17, ADAMTS6, DLEU7, GRM4, LINC01247, NFIB, RPL34P26, SILC1, TASOR2

Gene set: Osteosarcoma
